# quinone binding

Organism: Bos taurus
Source: Gene Ontology annotations
Aspect: molecular function
Evidence codes: IBA biological aspect of ancestor; IEA electronic annotation; ISS sequence or structural similarity

Binding to a quinone, any member of a class of diketones derivable from aromatic compounds by conversion of two CH groups into CO groups with any necessary rearrangement of double bonds.

Genes annotated directly (2):
- AOC3 (amine oxidase copper containing 3): enables, IEA; ISS PMID:9653080
- CBR4 (carbonyl reductase 4): enables, IBA; IEA

Genes annotated directly: enables, IEA (7):
LOC100138645, SAO, O46406, NDUFS2, AOC1, AOC2, NDUFS7

Further genes annotated to more specific terms (6):
SDHD, ND4, SDHB, CYTB, COQ10A, COQ10B

Identifier: GO:0048038
Parent terms: is a small molecule binding
Child terms with annotated genes: ubiquinone binding (6)
